Organism: Homo sapiens
Source: ChEA3 tissue library, adipose
Content: genes co-expressed with the factor in samples of this tissue

Co-expressed genes (300):
ANKIB1, NEK1, MINDY2, RAB3GAP2, GCC2, DIS3, ZDBF2, FNDC3A, PDS5A, PHF20, SLC26A2, AFF4, FNDC3B, ZBTB38, XIAP, CEP290, PIBF1, ZFP91, STAM2, PRKD3, DHX36, DPY19L3, RB1CC1, TRIM44, CAMSAP2,
SRPK2, SEC24A, SOCS4, TOGARAM1, ARHGAP5, TTC3, RSF1, ZZZ3, ICE1, TASOR, ZNF354C, PLEKHA8, SEC23IP, CHM, ATP11C, TMEM106B, EXOC8, SMAD5, CLCN3, EEA1, CHML, LRP6, DZIP3, JMY, ZNF148,
ZNF12, ITCH, TEAD1, ZFR, MSH6, VIRMA, CDC27, AKAP11, PHF20L1, SEPTIN11, SMARCAD1, KIDINS220, XRN1, ZC3H12C, FKTN, RALGAPB, NPAT, STAG1, SMC5, ATRX, CHIC1, PIK3C2A, LTN1, CLOCK, UTP14C,
SETX, LIN54, KLHL28, GNG12, PALS1, OSBPL8, TMOD3, NCOA3, ZBTB41, ZNF292, PHACTR2, WASHC4, MTDH, TRIP11, BCLAF1, PIGCP1, DNAJC13, RNMT, KDM5A, SLC30A4, TRIP12, KIF3A, ADAM17, APPL1, VPS13A,
MIB1, APPBP2, PRRC1, RBFOX2, GMPS, SCAF11, CDK19, SLFN12, UBE3A, GTF3C4, BDP1, ZBTB24, TMED8, RIF1, SRGAP2C, N4BP2, TAF2, PRPF40A, NCKAP1, CCDC186, EFR3A, HAUS6, VGLL3, TPR, TCF12,
TAF1B, SLK, UGGT2, EIF2AK4, USP46, NF1, MAP3K2, TUT7, TRPM7, MOB1B, ZC3HAV1L, KRR1, MAN2A1, MKLN1, ATM, ZBTB11, ANKRD26, USP45, TMEM67, PTAR1, ZNF623, TPP2, BTBD7, MAN1A2, SPAG9,
ARL5B, EIF2AK2, ARL13B, DNAJC3, RDX, MTREX, CAND1, RBAK, MAP3K7, G2E3, RAPGEF6, MAML2, SAMD8, PUS7L, TEX10, BAZ1B, QSER1, TOPBP1, RIMOC1, PARVA, FAM20B, G3BP2, UTP23, BRWD3, ESYT2,
DIP2B, WWC2, ZFYVE16, HMGXB4, DNAJB14, NCOA7, RAB8B, MIA3, ZNF621, SRFBP1, MAP9, CPD, RFC1, PIKFYVE, TMEM65, SKIC3, USP9X, RLIM, NUFIP2, GIGYF2, EDEM1, PPP2R5E, LMAN1, ASB7, MAP4K5,
RBM12, TCP11L1, DPP8, MSANTD4, ZFYVE9, CHD6, ERMP1, ZNF197, XPO4, RAD50, PCGF5, ARL5A, PWWP2A, ERCC6L2, DOCK7, BRAF, ARFGEF1, SNTB2, PTPN14, CCSER2, OTUD4, SGTB, ZNF451, SPICE1, ZBTB34,
ZNF81, PAK2, HDLBP, CEP78, EDEM3, OTULIN, AEBP2, ZNF486, LMBRD2, EPG5, GXYLT1, TNKS, ZNF624, RBM27, TBCEL, ZNF800, GSTCD, ZNF770, LATS1, SBNO1, LRCH2, NUP160, CDK13, POLK, RAB3GAP1,
FAM114A1, TP53BP1, SPTY2D1, CLASP2, SOCS6, PPIP5K2, BOD1L1, MTR, MED13, PCNX4, TMEM181, KLHL9, DCAF17, SLF1, GOLGA4, ZBTB44, SMCR8, YES1, SLC25A40, IQGAP1, MTAP, FHIP2A, TRIM23, LCA5, ZMYM4,
FRS2, SKIL, DDX6, WDR44, PPP2R3A, ACAP2, KCTD9, CEP135, TCAF1, ESF1, NAPEPLD, LRRC58, DSE, TUT4, SPAST, HEATR1, CLINT1, TBL1XR1, GLG1, ANKRD50, SPG11, PDE4DIP, ATG2B, SS18, EIF4G3

Transcription factor: BBX (BBX high mobility group box domain containing)
